Organism: Homo sapiens
Source: Human Reference Atlas ASCT+B tables
Organ: lymph node
References: Xiang M, Grosso RA, Takeda A, Pan J, Bekkhus T, Brulois K, Dermadi D, Nordling S, Vanlandewijck M, Jalkanen S, Ulvmar MH, Butcher EC. A Single-Cell Transcriptional Roadmap of the Mouse and Human Lymph Node Lymphatic Vasculature. Front Cardiovasc Med. 2020 Apr 30;7:52. https://doi.org/10.3389/fcvm.2020.00052. PMID: 32426372; PMCID: PMC7204639.; https://doi.org/10.3389/fcvm.2020.00052; Takeda A, Hollm√©n M, Dermadi D, Pan J, Brulois KF, Kaukonen R, L√∂nnberg T, Bostr√∂m P, Koskivuo I, Irjala H, Miyasaka M, Salmi M, Butcher EC, Jalkanen S. Single-Cell Survey of Human Lymphatics Unveils Marked Endothelial Cell Heterogeneity and Mechanisms of Homing for Neutrophils. Immunity. 2019 Sep 17;513:561-572.e5. https://doi.org/10.1016/j.immuni.2019.06.027. Epub 2019 Aug 8. PMID: 31402260.; https://doi.org/10.1016/j.immuni.2019.06.027

Gene markers (4):
- ACKR4 (atypical chemokine receptor 4)
- CAV1 (caveolin 1)
- NT5E (5'-nucleotidase ecto)
- NUDT4 (nudix hydrolase 4)

Protein markers (12):
- Podoplanin+
- CAV1+
- MARCO-
- Prox-1+
- CD31+
- Lyve1-
- Claudin11-
- CD45-
- TNFRSF9-
- CD73+
- ACKR4+
- MFAP4+

Cell type: Lymphatic Endothelial Cell -Subcapsular Sinus Ceiling, lymph node
Located in: Subcapsular sinus ceiling
